PMC3241690__F7
Homo sapiens, Harmonizome dataset PFOCR Pathway Figure Associations 2024

Crosstalk between Nuclear Factor I-C and Transforming Growth FactorB1 Signaling Regulates Odontoblast Differentiation and Homeostasis (Pathway Figure Optical Character Recognition, )

Study: PMC3241690
Link: https://pfocr.wikipathways.org/figures/PMC3241690__F7.html
Set type: pathway
Association: protein-pathway associations extracted from figures in published literature
Measurement: association by literature curation

Genes (7):
- SMAD3 (SMAD family member 3)
- SMAD2 (SMAD family member 2)
- SMURF1 (SMAD specific E3 ubiquitin protein ligase 1)
- NFIC (nuclear factor I C)
- SMAD4 (SMAD family member 4)
- SMURF2 (SMAD specific E3 ubiquitin protein ligase 2)
- TGFBR2 (transforming growth factor beta receptor 2)
